Organism: Homo sapiens
Source: Harmonizome dataset TISSUES Text-mining Tissue Protein Expression Evidence Scores
Set type: tissue
Association: protein-tissue associations from automated text-mining of biomedical literature
Measurement: association by text-mining

Genes (358):
SYP, MARCHF7, PVALB, CALB1, ACHE, MAPT, CHAT, CALB2, NPS, LGALS4, PRNP, TH, GAD2, TAC1, MAP2, PPP1R12A, TECTA, GRIA1, CA4, GFAP, SLC17A6, HTT, NTS, SLC17A7, PHF1,
APP, PSEN1, ENO2, DECR1, RICTOR, TNR, CCK, SST, GAD1, GRIA4, NPY, APOE, BCHE, GRIK1, SYN1, MAP4, GRM1, BCS1L, AQP4, GAP43, SLC32A1, TOR1B, PPY, RELN, SLC6A1,
SLC1A2, DSCAM, SCGN, GRM5, SNCAIP, NGF, NCAN, LEO1, LSAMP, SDF4, NCAM1, BCAN, GLUL, GRM2, YWHAQ, CDH2, BDNF, PTPRZ1, GRIN1, GRIN2A, RD3, FAIM2, CALCA, CAPN7, CASP6,
ALB, CDH4, BSN, NGFR, TMCC2, SERPINA2, CA1, ABAT, RBFOX3, TIMELESS, UBQLN1, PDYN, SLC2A8, DBN1, RAB3A, SV2A, CHRNA4, DRP2, GLS, CA13, B3GAT1, ARFGAP2, BOD1, TOR1A, OR6Y1,
MBP, DBH, SLC16A7, GAST, EPHB3, ACP3, RCAN3, PREPL, DMWD, KIRREL3, EPHA4, SOD2, CAMK2G, GLS2, BRSK2, CHGA, CRH, HSD11B2, TTBK1, XPO6, PPP1R1B, MGRN1, DNAJC5, SNTG2, MYCN,
IGSF8, ALPP, NRCAM, APOD, NDUFB11, UNC13C, CDH8, KSR2, PPP1R9B, GAL, TUBA1A, TANC1, GNG2, SLC1A3, AIF1, ENTPD5, ANKS1B, SLC2A1, CMC2, DPYSL2, SLC30A3, MNS1, TAP1, SLC17A8, TMEM106B,
GABBR1, NTF3, CNR1, TARDBP, ICAM5, GPHN, ATRN, POMC, PTPA, ST8SIA4, CCT3, NOS1, KCTD12, CPLX2, ULK2, ANAPC4, ROBO3, DPYSL3, CAPN15, CRYAB, GSAP, PLA2G4C, DMD, NOTCH1, NT5E,
GDNF, LMTK2, ELSPBP1, DNAH8, FTL, CDH15, GRIN2B, DPYSL5, CLSTN1, RYK, MGAT4C, EWSR1, VCAN, GABRB2, MAG, SDC2, AGO1, CLU, MAP1LC3A, SLC6A17, PHYH, CDH6, SEPTIN5, GJA1, SLC2A12,
SPG7, PNMT, KALRN, CASP3, OPRM1, DNASE2, KCNC1, CDH11, GNRH1, FTH1, CDH10, ADRA2A, TAOK1, SNCB, SEMA3A, EPHB2, IFNA8, SNAP25, FBXO44, UBB, CST3, GCNT4, EPHA3, CD99, ARHGEF6,
SLC18A3, PENK, KCNJ10, SNTB2, CSPG5, PDE10A, DGAT2L6, KCNQ3, PSEN2, NLRP12, SCN10A, ROBO2, VIP, SLC25A19, SLC1A6, FLNB, PICK1, NPTN, NTNG2, SLC1A1, EMX1, SNAP23, ACTL6A, GFRA1, CNTN2,
ATG4B, EPS15, HPCAL1, ITPR3, GJD2, MGLL, GPM6A, RHO, FKTN, PRG2, CEND1, ALPG, ALPL, S100B, YKT6, TNC, MAPK8IP1, PSME1, MEA1, APBB1, CELF4, NTF4, GRIK4, CHMP2B, MAP1B,
CA2, DAOA, PNMA2, RTN3, GCNT1, CLEC2B, ADCY2, ATXN2, FGF2, UTS2, PINK1, GCNT2, TDO2, TRPC1, SUCLG2, SIM2, FLOT1, CALY, DYNLL1, SESN2, ITPR1, FN1, CALM3, CALM2, CALM1,
BSX, GYG1, NPAT, GPR50, FRY, BAALC, AMPH, TRPA1, GNAQ, ELN, CDK5, CYP46A1, NEFH, SYNPR, ULK1, LAMA1, FOS, TRPC5, MGAM, DPP10, SRM, DLG1, DGCR8, IDH1, SLC29A2,
GALP, LIMK1, CAV2, PRDM1, DROSHA, CRYGD, WAPL, PAM, MYO5A, CD27, CASK, PRODH, NUMB, SLC5A7, GNLY, OSTC, SYT1, L1CAM, MUC5B, HDAC3, CAV3, CYCS, AGO2, CLOCK, HDAC2,
KMT2A, SMARCA2, KAT5, GUCY2C, NPR1, DICER1, MX1, MECOM

Gene list: neuropil
In neuroanatomy, a neuropil is a region between neuronal cell bodies in the gray matter of the brain and blood-brain barrier (i.e. the central nervous system). It consists of a dense tangle of axon terminals, dendrites and glial cell processes. It is where synaptic connections are formed between branches of axons and dendrites. White matter, which is mostly composed of axons and glial cells, is generally not considered to be a part of the neuropil. (BRENDA Tissue and Enzyme Source Ontology, BTO_0005268)
